Transcription factor: NFATC3 (nuclear factor of activated T cells 3)
Species: Homo sapiens
Database: ChEA3 tissue library, innate immunity
Content: genes co-expressed with the factor in samples of this tissue

Co-expressed genes (299):
CEP85, LBR, PTPN7, GTSF1, SRP72, RBL1, RUMY3, KNTC1, ARMH1, AC108463.2, PDP2, RP11-381E24.1, MBP, SCAF11, SP1, MCM8, AURKA, CS, EIF3E, GMPS, EPRS1, ZMYND8, PPIP5K1, TRERF1, STIL,
ANAPC1, TMPO, BAZ1B, RPL37, KIF20B, KNSTRN, BRCA1, PPP1CC, CCDC18, SRPK1, PRR11, CHAF1A, POLQ, PGAM5, INTS8, KIF14, CNOT1, ATAD2, PARPBP, BORA, RPS17, RPL4, DIAPH1, SKA3, RPL30,
RP11-551L14.8, NCAPD3, RPL23A, SETDB1, TRAPPC8, RFWD3, HOXA1, ALG1L13P, NUP155, MIS18BP1, KNL1, NARS1, GINS1, MTDH, KICS2, AP3M1, AMMECR1, OGG1, SLC10A7, TUBGCP3, PPHLN1, CDC6, DNAJC12, SNX5, NACA,
RP11-423H2.1, SLFN13, SF3B3, KIF2C, BLM, NMT1, MKI67, TMC8, BRI3BP, NCAPD2, ASPM, DUXAP9, NUP50, NDC1, SLCO4C1, RNF125, CMTM1, NOP9, CIP2A, TPP2, FANCI, CCDC88C, NUP205, SHCBP1, SNRNP48,
UCHL5, IGSF10, DEPDC1, FANCB, GATA2, THEM4, EIF3C, ORC1, PRPF8, CDCA8, NAT10, CKAP2, ITGAL, CPT1A, HEATR1, CDCA2, MPHOSPH9, BUB1B, AL365181.1, RP11-540B6.3, PSMB2, VARS1, TICRR, PIK3CD, DDI2,
MND1, UTP20, BRIX1, MARS1, DCLRE1A, SLC25A40, RUMY2, ESPL1, NUF2, CDC25A, PGM2, RPL12, MCM6, IDE, GTF3C2, XRN2, TMEM183A, CTA-246H3.11, CEP72, SGO2, RPS4X, PAPOLA, TTK, NUSAP1, TOP2A,
WWP2, EIF2S3, TMEM156, NCAPG2, HMMR, COG2, CTCF, DDIAS, RACK1, CCAR1, BUB1, ZGRF1, LNP1, PA2G4, CARD8, RPL37A, CYB5B, R3HDM1, CCT5, METAP1D, MCM4, KIF11, USP10, TAOK3, KMT5A,
CHD1L, RPL6, CTC-471F3.5, NUP153, UBE4B, ERCC1, GCSHP5, BRPF1, POLE, ATP5F1A, TUBA8, PDS5A, RPS8, RPL7, PLK4, RREB1, ESYT2, NEIL3, TPM3, RFC3, RPL7A, YARS1, CBL, POLR3B, ARF3,
TPX2, SLC12A6, RP11-872D17.8, AK2, MCTS2, RANBP2, POLE3, SLC7A6, INTS6, UBE2C, NSF, MAD2L1, SFMBT2, NDUFA12, RP11-466H18.1, LOXHD1, NELFCD, RPL17, CSE1L, C5orf34, TRDC, CENPN, GIT2, RAD54L, RP4-657E11.10,
CASS4, MTIF2, DDX55, OR7E128P, FOXM1, RP11-177C12.1, PBK, INSR, DTL, METTL17, RPS25, PDCD11, RP11-599J14.2, SIGLEC29P, LRPPRC, PRAC2, EEF1G, NFATC2, IKZF1, CREB3L2, PLK1, NEK2, KHDC4, WDR12, DCAF12,
SLC1A5, POLR2J3, GCN1, ISL2, PRAME, PRC1, DUSP7, MB, DDX46, MTMR12, PRKDC, DNA2, DKC1, HSPA8, SEPSECS, SIGLEC28P, MT-ND1, ZNRF2P2, PRPF19, NCAPG, KPNA2, PPP5C, ATE1, RPS3, TRDJ3,
FBL, RPRD2, CEP55, ATP5MK, UBE2T, CCT3, PMS2P10, AQR, PMS2P3, ZNF740, NVL, SASS6, NOM1, PTDSS1, ZNF318, MEF2D, ALOX5AP, GMCL1, NUP210, ARHGAP15, MRPL3, RFLNB, DDX18, LRIF1
